# ZNF845 human tf ARCHS4 coexpression

Organism: Homo sapiens
Source: Enrichr library ARCHS4 TFs Coexp
Set type: genes whose expression correlates most with the named gene across public RNA-seq samples
Resource: http://amp.pharm.mssm.edu/archs4

Genes (299):
AC079325.6, GNAI3, GRPEL2, DEFB108B, INTS12, STK26, RPS3AP39, ZNF880, SP3, CDCA5, MARCHF7, ATAD2B, UBLCP1, MYNN, STT3B, SETX, RP11-611O2.3, TOPORS, ZNF256, PTGES3, DCTN4, RPL7P18, RLIM, CAAP1, C1GALT1,
API5, AC124312.1, ANAPC13, ZBTB11, FRS2, NAE1, CCDC150P1, DCP2, SINHCAF, HSPA9, HLA-DPB2, EIF4EP3, RP11-458D21.5, ATG5, CYP4F35P, POC1B, RP2, MMADHC, KPNA3, PYURF, ZNF12, SMARCA5, NOL8, ARFIP1, HELLS,
CCNG1, SUMO1P3, ZNF141, CASP3, WDR75, CYP4F32P, TGIF1, CDK1, ANTXRLP1, FARSB, PAICS, RP11-507K12.1, MAMLD1, DEPDC7, PARP4P3, RPP30, AP3B1, GSX2, TBC1D15, CLEC4A, BZW1, RPL5, SIKE1, ZNF350, MSH6,
CUL5, AC108463.2, RP11-369J21.13, COX8C, HMGN2P40, AC006987.4, PIGW, RP11-626A5.2, ZNF486, C1orf162, USP45, AZIN1, UBE2D3, SCAF11, SLC33A1, SDAD1, ZNF684, RBBP4P1, SLC39A10, TBC1D23, MARCHF1, ERCC6L2, SBDSP1, RP3-477M7.5, CTB-167G5.3,
MELK, HNRNPC, AC023491.1, HEATR1, CALM2, DYNC1LI1, DCAF8L2, SAMD9, ZNF180, ZNF281, NDC80, KIF18A, PHIP, DPY30, RMP64, GTF3C6, KPNA1, AC007325.3, SHLD3, L1TD1, BMS1P7, ZNF561, ZNF551, WDR70, KYAT3,
HNRNPH2, HDAC2, AL356585.2, SUPT16HP1, PRIM2, ZBTB24, TIGAR, H3-3B, RP11-80H18.3, CSE1L, RP11-112N19.1, HNRNPA1P59, ZNF468, FBXO5, UFSP1, RBPJ, RNMT, HIBCH, SSXP10, NCBP2, EIF3M, RAD54B, AAGAB, RPL7P36, HLA-DPA1,
CRIPTO, RP11-591L14.1, HNRNPLL, SPTLC1P1, CNBP, NUP54, AC016577.1, CASP1P2, RP11-134E15.2, SRP9, RABL3, BARD1, ZNF525, NOP58, AL109923.1, DNAAF2, RP11-478C6.6, VTA1, PHF3, ZBED5, PFN1P3, GOPC, FBXO28, RBM8A, CWC22,
ZNF345, AL356585.1, WI2-89927D4.1, SNRPE, SF3B1, CDC42P2, RPL7P20, ZNF589, ATF7IP, ZNF649, RECQL, ZNF441, GPR161, CLK1, CLHC1, IFNAR1, MOB4, THAP2, PPP1R15A, ARHGAP19-SLIT1, TCFL5, HSPE1-MOB4, ZNF813, MAP3K7, RP5-988G15.1,
AFG2B, AC007559.1, NIPBL, NPM1, RP11-1070B7.3, ACTR3, BLM, LAP3P2, MFAP3, COPS2, PFDN4, ENOX1, PRPF38A, HLA-DRA, CTD-2370N5.3, PPAT, ZNF480, PSMD12, ATP5PDP3, PPA2, RRM1, MTFR2, SMG1P2, CYP4F25P, ZBTB33,
EED, TXNDC9, N4BP2L2, CAND1, LAX1, BRCA2, SRSF3, RAB11A, ACTBP1, AC010132.11, BMS1P4, DHX15, LRR1, ZCCHC7, RPL21P24, PTENP1, ZNF549, CPSF2, NAA15, GARS1, ZNF137P, UBXN7, AC006355.3, ZNF146, CMTM6,
PHB1P6, POTEB, PRSS48, KLHL11, ZNF420, RP11-295H24.3, AC010547.9, OTULINL, SDCBP, DDX5, HCG22, EIF4E, MTND5P28, NOC3L, TMEM128, RNF32, VDAC3P1, TERF1, CRYBG3, TRIQK, SEMA6D, SCLT1, HAT1, MOB1A, PRR11,
EIF4EP2, SEC13P1, RPL15P4, DCAF13, SEC11B, ILF2, CH17-53B9.2, USP1, REST, RP11-231C14.6, PAIP2, ZNF20, RP13-228J13.6, CEP57, DCPH1, GTF3C3, AC006028.11, TCP1, MPHOSPH6, SFTA3, CKS1BP7, MSH2, KRT17P8, SEPHS2
